protein import into peroxisome membrane
Caenorhabditis elegans, Gene Ontology annotations

The targeting of proteins into the peroxisomal membrane. The process is not well understood, but both signals and mechanism differ from those involved in peroxisomal matrix protein import.

Identifier: GO:0045046
Synonyms: peroxisome membrane protein import; protein transport into peroxisome membrane
Parent terms: is a intracellular protein transport; is a peroxisomal membrane transport; is a protein localization to membrane; is a protein localization to peroxisome; is a establishment of protein localization to peroxisome; is a establishment of protein localization to membrane
Aspect: biological process
Evidence codes: IBA biological aspect of ancestor

Genes annotated directly (2):
- prx-19 (Putative peroxisomal biogenesis factor 19): involved in, IBA
- prx-3 (Peroxisomal biogenesis factor 3): involved in, IBA
